Organism: Homo sapiens
Source: Enrichr library Rare Diseases GeneRIF ARCHS4 Predictions
Set type: genes associated with a disease
Resource: https://www.ncbi.nlm.nih.gov/gene/about-generif

Genes (200):
ABL1 ACTN1 ACTN4 ADAM33 ADAMTS2 ADAMTSL1 ADGRA2 AFAP1 AKT1 ANKRD52 ARHGEF17 BCAR1 BCL9L BMP1 C1R CALD1 CAPN2 CAPNS1 CAVIN1 CCDC80 CCN1 CD151 CD248 CDC42BPB CDC42EP1
CDH11 CEMIP CENPB CHPF CHPF2 CIC CKAP4 CLIC4 CLMP CNOT12 COL12A1 COL16A1 COL1A1 COL1A2 COL3A1 COL4A2 COL5A1 COL5A2 COL6A1 COL6A2 COL6A3 COPZ2 CREB3L1 CRIM1 CTHRC1
CTIF CYTH3 DAPK3 DDR2 DVL1 DVL3 ECE1 EFEMP2 EHD2 EMILIN1 EPAS1 ERF EVC EXT1 FBLN2 FBLN5 FBN1 FKBP10 FKBP9 FLNA FN1 FRMD6 FSTL1 GANAB GAS6
GNG12 GPC1 GREM1 H6PD HDLBP HEG1 HTRA1 IGFBP4 IGFBP6 INF2 INPPL1 ISLR ITGA11 ITGB1 ITGBL1 JCAD KANK2 KIF1C KIRREL1 LAMA4 LAMB1 LAMB2 LAMC1 LASP1 LMNA
LMO7 LOX LOXL1 LOXL2 LRP1 LRP10 LTBP2 MAP4 MARVELD1 MGAT4B MMP14 MMP2 MPRIP MRC2 MRGPRF MXRA5 MXRA8 MYH9 MYL9 MYLK MYO1C MYOF NCOR2 NDST1 NEK7
NFATC4 NFE2L1 NIBAN2 NID1 NUCB1 OSMR P3H3 PARVA PCDHGB5 PCOLCE PDGFRB PDLIM7 PIEZO1 PLOD1 PLXNB2 PODN POFUT2 PRKACA PRRX1 PRRX2 PSG5 PTK7 PXDC1 PXDN RAB11FIP5
RCN3 RECK RHBDF1 RRAS RRBP1 SCAF1 SCARF2 SDF4 SEC61A1 SELENON SERPINH1 SETD7 SH3PXD2A SH3RF3 SHC1 SKI SLC12A4 SLC39A13 SLC39A7 SLC4A2 SMTN SNX33 SORBS3 SPARC SSC5D
STC2 SUPT6H SVEP1 SYDE1 SZRD1 TAGLN TAOK2 TEAD1 THBS1 TIMP2 TLN1 TPM2 TPM4 TRAM2 TRIO TWIST2 VASN VEGFC WNT5B ZBTB47 ZC3H7B ZCCHC24 ZDHHC5 ZNF469 ZSWIM8

Gene list: Developmental dysplasia of hip
